BZIP28 (AT3G10800)
Arabidopsis thaliana, AGRIS AtRegNet

DAP-seq targets, PMID 27203113 (1468):
4CL1, 4CL2, AAE14, AAE17, ABA2, ABCB21, ABCB28, ABCF2, ABCF5, ABCG25, ABCI19, ABCI21, ABIL1, ACA8, ACD2, ACR1, ACS, ACX2, ADAP, ADT4, ADT5, AER, AFP2, AFP3, AGC2-1,
AGL33, AGO1, AGO3, AGP10, AGP2, AGT2, AHL19, AHL22, AILP1, AIRP2, AK3, ALDH3H1, ALDH5F1, ALP, ALPHA-VPE, ALS3, AMT1;2, AMY3, ANAC087, ANTR2, APRR2, APS1, ARA6, ARP8, arpc2b,
ASIL2, ASL9, ASPGB1, AT-HF, AT1G01240, AT1G01250, AT1G01830, AT1G01980, AT1G02391, AT1G02550, AT1G02650, AT1G02660, AT1G02670, AT1G02700, AT1G02810, AT1G02816, AT1G04000, AT1G04040, AT1G04320, AT1G04360, AT1G04420, AT1G04501, AT1G04560, AT1G05370, AT1G07080,
AT1G07210, AT1G07500, AT1G07650, AT1G07870, AT1G08940, AT1G09260, AT1G09520, AT1G09750, AT1G10090, AT1G10400, AT1G11210, AT1G11230, AT1G11380, AT1G11480, AT1G11700, AT1G11920, AT1G12451, AT1G12500, AT1G12600, AT1G13370, AT1G13640, AT1G13670, AT1G13820, AT1G13930, AT1G14200,
AT1G14430, AT1G14640, AT1G15590, AT1G15670, AT1G16740, AT1G17615, AT1G18120, AT1G18280, AT1G18310, AT1G18460, AT1G18773, AT1G18830, AT1G18940, AT1G19000, AT1G19310, AT1G19530, AT1G19650, AT1G19660, AT1G20070, AT1G20890, AT1G20970, AT1G21000, AT1G21065, AT1G21326, AT1G21475,
AT1G21510, AT1G21670, AT1G21680, AT1G21830, AT1G22110, AT1G22180, AT1G22330, AT1G22490, AT1G22600, AT1G22767, AT1G23040, AT1G23070, AT1G23390, AT1G23710, AT1G23980, AT1G24530, AT1G24580, AT1G25510, AT1G25570, AT1G26380, AT1G27000, AT1G27420, AT1G27660, AT1G27990, AT1G28135,
AT1G29195, AT1G29320, AT1G29640, AT1G29660, AT1G30640, AT1G30740, AT1G30820, AT1G31166, AT1G31670, AT1G31990, AT1G32710, AT1G33102, AT1G33420, AT1G33785, AT1G34420, AT1G36756, AT1G38185, AT1G42420, AT1G42480, AT1G42520, AT1G43886, AT1G44050, AT1G46554, AT1G46840, AT1G47970,
AT1G48080, AT1G48100, AT1G48220, AT1G48400, AT1G48610, AT1G48960, AT1G49310, AT1G49460, AT1G49570, AT1G49920, AT1G50590, AT1G50650, AT1G50732, AT1G50780, AT1G50890, AT1G51355, AT1G52000, AT1G52220, AT1G52330, AT1G52415, AT1G52565, AT1G52590, AT1G53400, AT1G54740, AT1G54870,
AT1G55410, AT1G55440, AT1G56145, AT1G56220, AT1G58110, AT1G61370, AT1G61660, AT1G62181, AT1G62420, AT1G62480, AT1G63040, AT1G63860, AT1G64050, AT1G64380, AT1G66190, AT1G66553, AT1G66630, AT1G67340, AT1G67365, AT1G67856, AT1G67930, AT1G68430, AT1G68470, AT1G68526, AT1G68810,
AT1G69485, AT1G69570, AT1G69890, AT1G69910, AT1G70209, AT1G70380, AT1G70420, AT1G70518, AT1G70720, AT1G70780, AT1G70782, AT1G70880, AT1G71000, AT1G71360, AT1G71870, AT1G71980, AT1G72100, AT1G72180, AT1G72200, AT1G72510, AT1G72820, AT1G73170, AT1G73390, AT1G73570, AT1G73850,
AT1G73875, AT1G73885, AT1G74140, AT1G74448, AT1G75000, AT1G75163, AT1G75590, AT1G75730, AT1G75870, AT1G76240, AT1G77200, AT1G77220, AT1G77280, AT1G77370, AT1G77640, AT1G77780, AT1G77810, AT1G77855, AT1G78230, AT1G78450, AT1G78910, AT1G79630, AT1G80440, AT2G01023, AT2G01080,
AT2G01410, AT2G01913, AT2G03000, AT2G03080, AT2G03140, AT2G03700, AT2G03937, AT2G04500, AT2G04865, AT2G05680, AT2G05690, AT2G05800, AT2G06750, AT2G07000, AT2G07395, AT2G07880, AT2G08986, AT2G09860, AT2G11140, AT2G13460, AT2G13720, AT2G14878, AT2G15020, AT2G15695, AT2G16367,
AT2G16592, AT2G16890, AT2G17115, AT2G17760, AT2G17880, AT2G18240, AT2G18340, AT2G18540, AT2G18570, AT2G19320, AT2G19803, AT2G19806, AT2G19840, AT2G19890, AT2G20080, AT2G20670, AT2G21300, AT2G21430, AT2G21510, AT2G21960, AT2G22145, AT2G22241, AT2G22790, AT2G23100, AT2G23690,
AT2G23755, AT2G24130, AT2G24625, AT2G25310, AT2G25460, AT2G25625, AT2G25790, AT2G27940, AT2G28080, AT2G28730, AT2G28780, AT2G28790, AT2G28940, AT2G30000, AT2G30600, AT2G30766, AT2G31930, AT2G32020, AT2G32210, AT2G33180, AT2G34540, AT2G34620, AT2G34740, AT2G34990, AT2G35880,
AT2G35910, AT2G36030, AT2G36200, AT2G36220, AT2G36300, AT2G36430, AT2G36470, AT2G36670, AT2G36940, AT2G37240, AT2G37290, AT2G37980, AT2G38820, AT2G38905, AT2G39710, AT2G39851, AT2G39870, AT2G40004, AT2G40008, AT2G40420, AT2G40435, AT2G40600, AT2G41160, AT2G41190, AT2G41225,
AT2G41312, AT2G41710, AT2G41750, AT2G41870, AT2G42350, AT2G42490, AT2G42560, AT2G42760, AT2G42970, AT2G43120, AT2G43240, AT2G43480, AT2G43590, AT2G44130, AT2G44230, AT2G44660, AT2G45040, AT2G45590, AT2G45600, AT2G45610, AT2G45820, AT2G45990, AT2G46420, AT2G46520, AT2G46535,
AT2G46630, AT2G46780, AT2G46787, AT2G47440, AT2G47560, AT2G47640, AT2G47660, AT2G47670, AT2G47740, AT3G01260, AT3G01350, AT3G01570, AT3G01850, AT3G02960, AT3G03180, AT3G03420, AT3G03680, AT3G03790, AT3G04270, AT3G05165, AT3G05260, AT3G05460, AT3G05640, AT3G06470, AT3G06750,
AT3G06780, AT3G06840, AT3G07250, AT3G08780, AT3G09540, AT3G09930, AT3G10020, AT3G10510, AT3G11100, AT3G11415, AT3G11560, AT3G11580, AT3G13310, AT3G14067, AT3G14160, AT3G14205, AT3G14330, AT3G14480, AT3G14840, AT3G15280, AT3G15357, AT3G15534, AT3G15650, AT3G15830, AT3G15940,
AT3G16117, AT3G16280, AT3G16300, AT3G17250, AT3G17520, AT3G18060, AT3G18350, AT3G18360, AT3G19390, AT3G19920, AT3G20340, AT3G20640, AT3G21460, AT3G21600, AT3G21781, AT3G22133, AT3G22410, AT3G22440, AT3G23080, AT3G23700, AT3G24180, AT3G24465, AT3G24517, AT3G24518, AT3G24927,
AT3G25060, AT3G25160, AT3G25610, AT3G27025, AT3G27250, AT3G27270, AT3G27330, AT3G27870, AT3G28430, AT3G28923, AT3G29033, AT3G29037, AT3G29205, AT3G29310, AT3G29720, AT3G29792, AT3G30170, AT3G31023, AT3G33055, AT3G33058, AT3G33131, AT3G33154, AT3G41761, AT3G41979, AT3G42150,
AT3G42280, AT3G42796, AT3G43110, AT3G43540, AT3G43830, AT3G44080, AT3G44190, AT3G44230, AT3G44400, AT3G44590, AT3G44757, AT3G44810, AT3G44950, AT3G45180, AT3G45310, AT3G45810, AT3G47610, AT3G48240, AT3G48950, AT3G48980, AT3G49070, AT3G49220, AT3G49640, AT3G49796, AT3G49820,
AT3G50651, AT3G50690, AT3G50850, AT3G50860, AT3G51000, AT3G51200, AT3G51750, AT3G52110, AT3G52710, AT3G52800, AT3G53040, AT3G53390, AT3G53400, AT3G53402, AT3G53830, AT3G54000, AT3G54360, AT3G55240, AT3G55840, AT3G55940, AT3G56050, AT3G56140, AT3G56275, AT3G56330, AT3G56360,
AT3G56370, AT3G56870, AT3G57020, AT3G57540, AT3G57620, AT3G57680, AT3G57990, AT3G58320, AT3G58450, AT3G59340, AT3G59500, AT3G59850, AT3G59940, AT3G60510, AT3G60540, AT3G60670, AT3G60690, AT3G61260, AT3G61290, AT3G61690, AT3G61826, AT3G62260, AT4G01505, AT4G01671, AT4G01865,
AT4G02005, AT4G02300, AT4G02450, AT4G02940, AT4G03010, AT4G03150, AT4G04175, AT4G04985, AT4G06477, AT4G06500, AT4G06534, AT4G06700, AT4G06702, AT4G06708, AT4G07334, AT4G07452, AT4G07460, AT4G07970, AT4G08949, AT4G09160, AT4G09630, AT4G09745, AT4G10500, AT4G10507, AT4G10730,
AT4G11350, AT4G11570, AT4G11990, AT4G12130, AT4G12432, AT4G12680, AT4G12780, AT4G13010, AT4G13245, AT4G13530, AT4G13840, AT4G14500, AT4G14620, AT4G14622, AT4G14730, AT4G15260, AT4G16155, AT4G16190, AT4G16380, AT4G16500, AT4G16630, AT4G16640, AT4G17440, AT4G17670, AT4G17690,
AT4G17800, AT4G18340, AT4G18920, AT4G19140, AT4G20040, AT4G21437, AT4G21820, AT4G21903, AT4G21926, AT4G21930, AT4G22592, AT4G23490, AT4G23880, AT4G24480, AT4G25580, AT4G25620, AT4G26255, AT4G27657, AT4G28330, AT4G29200, AT4G29600, AT4G29905, AT4G29950, AT4G29980, AT4G30060,
AT4G30250, AT4G30490, AT4G31340, AT4G31510, AT4G32030, AT4G33040, AT4G33080, AT4G33467, AT4G33550, AT4G33660, AT4G33700, AT4G33850, AT4G33905, AT4G33980, AT4G34480, AT4G34920, AT4G35160, AT4G35670, AT4G35850, AT4G36560, AT4G36600, AT4G36610, AT4G36700, AT4G36820, AT4G37480,
AT4G37895, AT4G38401, AT4G38810, AT4G38900, AT4G38932, AT4G39140, AT4G39420, AT4G39795, AT5G01200, AT5G01380, AT5G02090, AT5G02580, AT5G02811, AT5G03230, AT5G03285, AT5G03660, AT5G04000, AT5G04760, AT5G04960, AT5G05140, AT5G05220, AT5G05250, AT5G05280, AT5G05282, AT5G05550,
AT5G05598, AT5G05750, AT5G06220, AT5G06980, AT5G07020, AT5G07090, AT5G07170, AT5G09760, AT5G10070, AT5G10340, AT5G10504, AT5G10980, AT5G10990, AT5G11090, AT5G11460, AT5G11700, AT5G11930, AT5G13260, AT5G14730, AT5G15000, AT5G15140, AT5G15500, AT5G15510, AT5G16120, AT5G16340,
AT5G16460, AT5G16810, AT5G16920, AT5G16980, AT5G17000, AT5G17350, AT5G17700, AT5G17795, AT5G18320, AT5G18450, AT5G18470, AT5G18850, AT5G18940, AT5G19270, AT5G19580, AT5G20740, AT5G20885, AT5G21280, AT5G21940, AT5G21960, AT5G22180, AT5G23170, AT5G23280, AT5G23380, AT5G23400,
AT5G23470, AT5G23930, AT5G23950, AT5G24065, AT5G24580, AT5G24879, AT5G24970, AT5G26250, AT5G27800, AT5G27870, AT5G27920, AT5G27930, AT5G27944, AT5G28060, AT5G28200, AT5G28280, AT5G28285, AT5G31804, AT5G32925, AT5G33390, AT5G35555, AT5G35660, AT5G35760, AT5G36210, AT5G37540,
AT5G37560, AT5G38000, AT5G38200, AT5G38710, AT5G38780, AT5G38790, AT5G39000, AT5G39030, AT5G39350, AT5G39490, AT5G39535, AT5G39560, AT5G40340, AT5G40470, AT5G40670, AT5G40790, AT5G40800, AT5G41071, AT5G41450, AT5G41460, AT5G41890, AT5G41900, AT5G42050, AT5G42250, AT5G42280,
AT5G42570, AT5G43066, AT5G43540, AT5G43770, AT5G43830, AT5G44060, AT5G44310, AT5G45200, AT5G45630, AT5G45690, AT5G45790, AT5G47050, AT5G47180, AT5G47400, AT5G47550, AT5G47590, AT5G48430, AT5G49100, AT5G49560, AT5G50360, AT5G50460, AT5G51110, AT5G51270, AT5G51390, AT5G51490,
AT5G51560, AT5G51740, AT5G52410, AT5G52960, AT5G52980, AT5G53048, AT5G53050, AT5G53270, AT5G53330, AT5G53490, AT5G53588, AT5G53590, AT5G54300, AT5G54460, AT5G55040, AT5G55045, AT5G55135, AT5G55180, AT5G55580, AT5G55950, AT5G55970, AT5G56100, AT5G57100, AT5G57391, AT5G58160,
AT5G58300, AT5G58575, AT5G58720, AT5G58800, AT5G58900, AT5G59210, AT5G59230, AT5G59960, AT5G59990, AT5G60170, AT5G60190, AT5G60680, AT5G60710, AT5G61140, AT5G61997, AT5G62420, AT5G62780, AT5G62890, AT5G63130, AT5G63168, AT5G63190, AT5G63300, AT5G63520, AT5G63740, AT5G64180,
AT5G64250, AT5G64430, AT5G64735, AT5G64970, AT5G65300, AT5G65305, AT5G65440, AT5G65925, AT5G66050, AT5G66580, AT5G66650, AT5G66810, AT5G66985, AT5G67290, AT5G67410, AT5G67620, ATAF1, ATCTH, ATG8E, ATH13, ATL43, ATL9, AtLEA4-1, ATLP-1, ATPMEPCRB,
ATS3, AtS40-3, ATSDI1, ATTPPA, AUG6, BAG2, BAG3, BAK1, BAM1, BAM2, BBD1, BBX14, BBX15, BBX27, BBX28, BBX29, BBX32, BCP1, BETA-OHASE 1, BGAL4, BHLH32, BKI1, BLH2, BMY3, BOA,
BOR5, BPEp, BRI1, BRU6, BTI1, BTI2, BTI3, BTS, BUB3.1, BUD2, BUG22, BZO2H3, CAF1b, CALS1, CAM3, CAT2, CBF4, CCoAOMT1, CCR1, CCR2, CDF2, CESA1, CH1, CHX24, CIA2,
CID9, CIL, CIPK1, CIPK12, CIPK15, CIPK16, CIPK8, ckl4, CKX2, CKX4, CKX7, CLE40, CLS, COL3, COR27, COR314-TM2, COR413-PM1, CORI3, CP1, CPA, CPI1, CRF3, CRF4, CRF6, CRK41,
CRR3, CRT1a, CRT1b, CRY3, CSLA01, CYCP3;2, CYP705A20, CYP71B19, CYP72A15, CYP77B1, CYP78A8, CYP79C1, CYP86A1, CYP86A2, CYP86A4, CYP86A7, CYP86A8, CYP94B1, CYP94B3, CYP96A15, DAA1, DAD1, DAW1, DER1, DGAT3,
DGD1, DGK3, DIN10, DIS2, DJ1A, DJ1B, DOF1, DOF4.7, DRT112, DUF6, ECA4, ECP63, EDA8, EDL3, EDR2, EDS16, EIF4A-2, EMB269, EPC1, EPS1, ERD10, ERD2, ERF12, ERF15, ERF2,
ETFQO, ETP1, EX1, EXGT-A3, EXL2, EXL4, EXL5, EXLA1, EXLB1, EXO70E1, EXO70H7, EXO70H8, EXPA16, EXPA4, EXPA9, FAD6, FAP1, FAR1, FBH3, FBP, FBS1, FED A, FER2, FIM1, FKF1,
FMO, FRA8, FRO3, FUT4, GALS2, GAPCP-1, GATA13, GATA19, GATA2, GATL3, GBF2, GBF3, GCL1, GDPD2, GDU5, GEA6, GLK2, GLTP3, GLYI4, GolS2, GolS3, GPX6, GR-RBP1, GRP2B, GRP9,
GRXS13, GS1, GSL1, GT2, GTE2, GTR1, HAM3, HAT14, HAT2, HB-12, HB28, HB40, HB53, HCF244, HDA9, HDG8, HEC1, HEME2, HEXO3, HGO, HIRA, HIT3, HK5, HMGB6, HMT3,
HON5, HSA32, HSFA6B, HSFC1, HST, HTA7, HTB11, HVA22B, HY2, IAA20, IAA28, IBH1, IDD12, IKU1, ILA, ILR2, IPK1, IPT5, IQD18, IQD5, ITPK1, IWS1, JAC1, JAL33, JAR1,
JLO, JMJ18, JP630, KCO5, KCS1, KCS2, KCS3, KNAT4, LAC8, LAS, LBD1, LBD16, LBD18, LBD40, LCR60, LEA18, LEA4-5, LHB1B1, LHCA1, Lhca5, LHCB2.3, LOH2, LPPgamma, LPR1, LSF1,
LSH9, LSU3, LTI30, LTI65, LUP1, LYK4, MAKR1, MAPKKK13, MAPKKK17, MAPKKK18, MAPKKK5, MAX2, MBD7, MC4, MCCA, MEE62, MES8, MGH3, MGT7, MIOX1, MIOX2, MIOX4, MIPS1, MIR164c, MIR165a,
MIR397a, MIR417, MIR858a, MIZ1, MMP, MP, MPK15, MPK20, MPK5, MRH6, MSL2, MUR3, MYB105, MYB112, MYB116, MYB12, MYB33, MYB78, MYB86, MYB95, MYB99, MYBR1, NAC004, NAC012, NAC032,
NAC046, NAC057, NAC062, NAC066, NAC076, NAC089, NAC090, NAC096, NAC2, NAC3, NAKR3, NAP, NDB2, NEK6, NF-YB5, NFS1, NHD1, NHX3, NIG, NIG1, NIMIN1, NIP1;2, NMD3, NMT2, NPR3,
NRT2.2, NRT2.3, NRT2.6, NRT2:1, NST1, NTL8, NTT1, NUDX25, NYC1, OBP1, OBP4, OFP10, OFP6, OLEO1, OPT3, OPT4, ORA59, ORG1, ORP4A, ORP4C, OTLD1, OTP81, p24beta2, P58IPK, PANC,
PAP16, PAP6, PARC6, PARVUS, PCK2, PCL1, PDIL1-1, PDIL1-3, PDIL2-2, PDV1, PEN2, PERK1, PERK14, PEX11D, PEX12, PFA-DSP1, PFK2, PG2, PGP1, PGSIP5, PGSIP8, PHS1, PIN4, PIP5K2, PIRL4,
PIRL8, PLA-I{beta]2, PLA-I{gamma}1, PLL1, PLL2, PLP9, PLPB, PMAT1, PME1, PME61, PMEPCRF, PMT5, POD1, POP2, PP2-A11, PP2-A13, PP2-A15, PP2-B15, PPD1, PPOX, PRA1.A3, PRN, PRP40B, PRR3, PRR5,
PRR9, PS2, PSAE-1, PSAE-2, PSAH-1, PSB27, PSB28, PSBP-1, PSBQ-2, PSBQA, PSBR, PSY1, PUB18, PUB19, PUB9, PUM12, PUM20, PUP4, PYE, PYL4, PYL6, RAB18, RAB28, RABA4a, RABG1,
RAP2.4, RAV1, RCAR1, RD20, RD21A, RD28, RFC3, RGA1, RHL41, RKP, RMA1, RMA2, ROPGEF6, ROT3, RPK1, RPL23AA, RPL27, RSH3, RTFL16, RTFL17, RTFL6, RTNLB13, RVE8, SAG20, SAG29,
SAH7, SAM1, SAP, SAR1, SAR1B, SBT4.12, SCL8, scpl25, SDG14, SDP6, SDR2, SEC22, SEP2, SFH12, SGR2, SGR9, SHD, SHL1, SHOT1, SHR, SHV3, SIP1, SIP4, SIRANBP, SK19,
SKP2B, SKS6, SLK2, SMO1-2, SOB3, SOL1, SPD1, SPHK1, SPHK2, SPS3F, SQE6, SRF2, SRG3, SS3, SSP5, STR18, STY17, STY8, SUFE2, SWEET8, SYN2, TAF14, TAF6B, TCP10, TCP24,
TCP4, TDT, TET15, TET3, THH1, TIC, TIN1, TMAC2, TOC1, TPPF, TPPG, TPR7, TPS11, TRFL9, TRM25, TRM5, TROL, TRP1, TSPO, TT8, TTL1, TTL3, TUA2, TUA6, TUB7,
Tudor1, TYRDC, UBC32, UBP15, UBQ11, UGT71B5, UGT71C2, UNE11, UNE5, UP6, UTR3, UXS3, VAB1, VAG2, VEL1, VND7, WAVH1, WEB1, WNK6, WRI1, WRKY13, WRKY17, WRKY47, WRKY48, WRKY51,
WRKY54, WRKY62, WRKY65, XERO1, XTH30, XTH33, YDA, YLS5, YUC5, YUC6, YUC8, YUC9, ZCF37, ZFHD1, ZFP6, ZIP2, ZIP7, ZW9
